# mismatched dna binding

Organism: Homo sapiens
Source: Harmonizome dataset GO Molecular Function Annotations 2015
Set type: molecular function

Interacting selectively and non-covalently with double-stranded DNA containing one or more mismatches. (Gene Ontology, GO_0030983)

Genes (12):
MLH1, MLH3, MSH2, MSH3, MSH4, MSH5, MSH6, PCNA, PMS1, PMS2, TDG, XPC

Link: http://amigo.geneontology.org/amigo/term/GO:0030983
